Organism: Homo sapiens
Source: Human Reference Atlas ASCT+B tables
Organ: bonemarrow pelvis

Gene markers (7):
CLC CPA3 GATA2 HDC IL3RA IL5RA MS4A3

Protein markers (3):
CD127hi, FcER1A+, CD125+

Cell type: basophil, bonemarrow pelvis
Located in: Bone marrow
